GPHN (Homo sapiens): relations recorded in curated interaction databases

GPHN interacts with ACADVL (BioGRID) [PMID 21988832]; ACTC1 (BioGRID) [PMID 30890647]; ACTG1 (BioGRID) [PMID 35271311]; AKT1 (BioGRID) [PMID 35271311]; ANAPC4 (BioGRID) [PMID 29549242]; ARHGAP24 (BioGRID) [PMID 36168627]; ARHGAP32 (IntAct/BioGRID) [PMID 32203420]; ARHGEF9 (IntAct/BioGRID/HPRD) [PMID 10607391, 32203420]; ARSH (BioGRID) [PMID 33961781]; BRCC3 (BioGRID) [PMID 22863883]; CALR (BioGRID) [PMID 8666824]; CCNF (BioGRID) [PMID 36114006]; CDCA5 (IntAct/BioGRID) [PMID 26496610]; CEP63 (IntAct) [PMID 35709258]; CFTR (IntAct) [PMID 36012204]; CIMAP1D (IntAct/BioGRID) [PMID 26186194, 28514442, 33961781]; CLTB (BioGRID) [PMID 34079125]; CUL3 (BioGRID) [PMID 35563538]; DVL1 (BioGRID) [PMID 33961781]; DYNLL1 (IntAct/BioGRID/HPRD) [PMID 14760703, 20360068, 21094642, 26496610, 27173435, 33961781 and 1 more]; DYNLL2 (IntAct/BioGRID/HPRD) [PMID 12097491, 27173435, 33961781, 35271311]; EGLN3 (BioGRID) [PMID 26972000]; ENAH (BioGRID/HPRD) [PMID 12967995, 16376568]; EP300 (BioGRID) [PMID 33742100]; EYA4 (BioGRID) [PMID 28675297].
GPHN interacts with GABARAP (HPRD) [PMID 10900017]; GLRB (BioGRID/HPRD) [PMID 7546736, 33961781]; HNF4A (BIND) [PMID 14988562]; HNRNPC (BioGRID) [PMID 33961781]; HULC (BioGRID) [PMID 32572027]; KDF1 (BioGRID) [PMID 32239614]; KHDRBS1 (BioGRID) [PMID 21988832]; KLKB1 (IntAct/BioGRID) [PMID 28514442, 33961781]; KMO (IntAct/BioGRID) [PMID 28514442, 33961781]; LGALS3BP (IntAct/BioGRID) [PMID 28514442, 33961781]; MAP1LC3B (BioGRID) [PMID 31006538]; MAPT (IntAct) [PMID 35063084]; MITD1 (IntAct/BioGRID) [PMID 32296183]; MTA2 (BioGRID) [PMID 22863883]; MTOR (BioGRID/HPRD) [PMID 10325225]; NAA15 (BioGRID) [PMID 33961781]; NAA40 (BioGRID) [PMID 33916271]; NTRK1 (BioGRID) [PMID 25921289]; OTUD4 (IntAct/BioGRID) [PMID 19615732]; PAAF1 (BioGRID) [PMID 22863883]; PCK1 (BioGRID) [PMID 21726808]; PFN1 (BioGRID/HPRD) [PMID 9473484, 34079125]; PIN1 (HPRD) [PMID 17347650]; PLEKHA4 (BioGRID) [PMID 31091453]; POLR2C (BioGRID) [PMID 34079125].
GPHN interacts with PPP4R1 (BioGRID) [PMID 22863883]; PRKN (BioGRID) [PMID 35256949, 35509820, 35987950]; PRNP (IntAct/BioGRID) [PMID 29791485]; PRPF4 (IntAct/BioGRID) [PMID 19615732, 26496610, 28514442, 33961781]; PSMA1 (IntAct/BioGRID) [PMID 32296183]; RAB7A (BioGRID) [PMID 34432599]; RO60 (BioGRID) [PMID 8666824]; ROCK2 (BioGRID) [PMID 22863883]; SENP3 (BioGRID) [PMID 26511642]; SLX4 (IntAct) [PMID 19596235]; SPATS1 (IntAct/BioGRID) [PMID 21988832]; SPTAN1 (BioGRID) [PMID 22863883]; SRGAP2 (IntAct/DIP) [PMID 26365803]; STS (IntAct/BioGRID) [PMID 28514442]; TCF4 (IntAct/BioGRID) [PMID 25609649]; TP53 (BioGRID) [PMID 32807901]; TRIM67 (BioGRID) [PMID 36215168]; TSSK1B (IntAct/BioGRID) [PMID 26186194, 28514442, 33961781]; TUBA4A (HPRD) [PMID 1657993]; UBE2M (BioGRID) [PMID 28581483]; VASP (BioGRID) [PMID 16376568, 34079125]; VIRMA (BioGRID) [PMID 29507755]; VPS33A (BioGRID) [PMID 29778605]; YWHAG (IntAct/BioGRID) [PMID 36931259]; ZAR1L (BioGRID) [PMID 33961781].
GPHN interacts with ZC2HC1C (BioGRID) [PMID 33961781]; ZRANB1 (BioGRID) [PMID 35944360].